Pathway: Acenocoumarol Action Pathway
Species: Rattus norvegicus
Database: PathWhiz, Enrichment Map gene sets
Identifier: PW000312
Note: members projected from human orthologs

Genes (18):
- Col1a1 (collagen type I alpha 1 chain)
- F10 (coagulation factor X)
- F12 (coagulation factor XII)
- F13a1 (coagulation factor XIII A1 chain)
- F13b (coagulation factor XIII B chain)
- F2 (coagulation factor II, thrombin)
- F3 (coagulation factor III, tissue factor)
- F7 (coagulation factor VII)
- F8 (coagulation factor VIII)
- F9 (coagulation factor IX)
- Fga (fibrinogen alpha chain)
- Fgb (fibrinogen beta chain)
- Fgg (fibrinogen gamma chain)
- Ggcx (gamma-glutamyl carboxylase)
- Klkb1 (kallikrein B1)
- Plat (plasminogen activator, tissue type)
- Plg (plasminogen)
- Vkorc1 (vitamin K epoxide reductase complex, subunit 1)
